# chromatin looping

Organism: Dictyostelium discoideum
Source: Gene Ontology annotations
Aspect: biological process
Evidence codes: IEA electronic annotation

A chromatin organization process that starts with the loading of an extrusion motor (by an SMC family complex) onto the chromatin, followed by chromatin extrusion that stops at loop anchoring sites on the chromosome.

Genes annotated directly (2):
- DDB_G0283099 (HEAT repeat-containing protein): involved in, IEA
- DDB_G0274275 (hypothetical protein): involved in, IEA

Identifier: GO:0140588
Synonyms: chromatin loop assembly; DNA loop extrusion
Parent terms: is a chromatin organization
